Organism: Homo sapiens
Source: DrugCentral

Targets (24):
- ADRA1D (adrenoceptor alpha 1D): pKi 7.31; gpcr
- ADRA2A (adrenoceptor alpha 2A): pKi 6.177; gpcr
- ADRA2B (adrenoceptor alpha 2B): pKi 6.281; gpcr
- ADRA2C (adrenoceptor alpha 2C): pKi 6.947; gpcr
- CYP2D6 (cytochrome P450 family 2 subfamily D member 6 (gene/pseudogene)): pIC50 7.155; enzyme
- CYP3A4 (cytochrome P450 family 3 subfamily A member 4): pIC50 6.523; enzyme
- DRD1 (dopamine receptor D1): pIC50 5.77; gpcr
- DRD2 (dopamine receptor D2): pIC50 6.64; gpcr
- DRD3 (dopamine receptor D3): pKi 7.31; gpcr
- HMGCR (3-hydroxy-3-methylglutaryl-CoA reductase): pIC50 5.472; enzyme
- HTR1A (5-hydroxytryptamine receptor 1A): pKi 6.1; gpcr
- HTR2A (5-hydroxytryptamine receptor 2A): pKi 8.96; gpcr
- HTR2B (5-hydroxytryptamine receptor 2B): pKi 7.15; gpcr
- HTR2C (5-hydroxytryptamine receptor 2C): pKi 6.396; gpcr
- HTR3A (5-hydroxytryptamine receptor 3A): pKi 6.82; ion channel
- HTR3B (5-hydroxytryptamine receptor 3B): pKi 6.82; ion channel
- HTR3C (5-hydroxytryptamine receptor 3C): pKi 6.82; ion channel
- HTR3D (5-hydroxytryptamine receptor 3D): pKi 6.82; ion channel
- HTR3E (5-hydroxytryptamine receptor 3E): pKi 6.82; ion channel
- HTR4 (5-hydroxytryptamine receptor 4): agonist; mechanism of action; pKi 7.54; gpcr
- HTR7 (5-hydroxytryptamine receptor 7): pEC50 5.7; gpcr
- KCNH2 (potassium voltage-gated channel subfamily H member 2): pIC50 8.19; ion channel
- SIGMAR1 (sigma receptor chaperone 1): pKi 6.379; membrane receptor
- SLC6A4 (solute carrier family 6 member 4): pKi 6.69; transporter

Compound: cisapride
